21-Hydroxylase Deficiency (CYP21)
Homo sapiens, SMPDB, Enrichment Map gene sets

Identifier: SMP0000576

Genes (11):
- CYP11B2 (cytochrome P450 family 11 subfamily B member 2)
- HSD3B2 (hydroxy-delta-5-steroid dehydrogenase, 3 beta- and steroid delta-isomerase 2)
- CYP11A1 (cytochrome P450 family 11 subfamily A member 1)
- CYP11B1 (cytochrome P450 family 11 subfamily B member 1)
- HSD3B1 (hydroxy-delta-5-steroid dehydrogenase, 3 beta- and steroid delta-isomerase 1)
- CYP21A2 (cytochrome P450 family 21 subfamily A member 2)
- HSD11B1 (hydroxysteroid 11-beta dehydrogenase 1)
- HSD11B2 (hydroxysteroid 11-beta dehydrogenase 2)
- AKR1D1 (aldo-keto reductase family 1 member D1)
- CYP17A1 (cytochrome P450 family 17 subfamily A member 1)
- AKR1C4 (aldo-keto reductase family 1 member C4)
